# protein localization to membrane raft

Organism: Bos taurus
Source: Gene Ontology annotations
Aspect: biological process
Evidence codes: IEA electronic annotation

A process in which a protein is transported to, or maintained in, a location within a membrane raft.

Genes annotated directly (1):
- ZDHHC2 (zinc finger DHHC-type palmitoyltransferase 2): involved in, IEA

Further genes annotated to more specific terms (1):
- SORT1 (sortilin 1)

Identifier: GO:1903044
Synonyms: protein localisation in membrane raft; protein localisation to membrane raft; protein localization in membrane raft
Parent terms: is a protein localization to membrane
Child terms with annotated genes: protein transport into membrane raft (1)
